Organism: Xenopus tropicalis
Source: Alliance of Genome Resources disease annotations
Evidence codes: IEA electronic annotation

Associated genes (22):
- bche (butyrylcholinesterase): implicated via orthology, IEA based on BCHE (Hsa)
- cdh13 (cadherin 13): marker via orthology, IEA based on Cdh13 (Rno)
- cxcl10 (C-X-C motif chemokine ligand 10): marker via orthology, IEA based on CXCL10 (Hsa)
- cxcl9 (C-X-C motif chemokine ligand 9): marker via orthology, IEA based on CXCL10 (Hsa)
- cxcr3.2 (C-X-C motif chemokine receptor 3 gene 2): marker via orthology, IEA based on CXCR3 (Hsa)
- hmox1 (heme oxygenase 1): implicated via orthology, IEA based on HMOX1 (Hsa)
- itgb2 (integrin subunit beta 2): implicated via orthology, IEA based on ITGB2 (Hsa)
- LOC100494295 (cholinesterase): implicated via orthology, IEA based on BCHE (Hsa)
- LOC101731804 (collagenase 3-like): marker via orthology, IEA based on Mmp7 (Rno)
- LOC116408605 (interstitial collagenase-like): marker via orthology, IEA based on Mmp7 (Rno)
- LOC116408897 (collagenase 3-like): marker via orthology, IEA based on Mmp7 (Rno)
- LOC116408899 (collagenase 3-like): marker via orthology, IEA based on Mmp7 (Rno)
- lox (lysyl oxidase): implicated via orthology, IEA based on Lox (Rno)
- mapk1 (mitogen-activated protein kinase 1): implicated via orthology, IEA based on Mapk1 (Rno)
- mbl2 (mannose binding lectin 2): implicated via orthology, IEA based on MBL2 (Hsa)
- mmp7 (matrix metallopeptidase 7): marker via orthology, IEA based on Mmp7 (Rno)
- myc (MYC proto-oncogene, bHLH transcription factor): implicated via orthology, IEA based on Myc (Rno)
- npy5r (neuropeptide Y receptor Y5): marker via orthology, IEA based on Npy5r (Rno)
- oaz1 (ornithine decarboxylase antizyme 1): implicated via orthology, IEA based on OAZ1 (Hsa)
- tnf (tumor necrosis factor): implicated via orthology, IEA based on TNF (Hsa)
- tp53 (tumor protein p53): implicated via orthology, IEA based on TP53 (Hsa)
- ucp3 (uncoupling protein 3 (mitochondrial, proton carrier)): implicated via orthology, IEA based on UCP3 (Hsa)

Disease: coronary restenosis
Recurrent narrowing or constriction of a coronary artery following surgical procedures performed to alleviate a prior obstruction.
Identifier: DOID:4247
Synonyms: coronary restenoses
Parent terms: is a coronary stenosis
